GO term: positive regulation of heart contraction
Species: Rattus norvegicus
Database: Gene Ontology annotations
Description: Any process that activates or increases the frequency, rate or extent of heart contraction.
Identifier: GO:0045823
Synonyms: positive regulation of cardiac contraction; up regulation of heart contraction; up-regulation of heart contraction; upregulation of heart contraction
Parent terms: is a regulation of heart contraction; is a positive regulation of blood circulation
Regulates: positively regulates heart contraction
Child terms with annotated genes: positive regulation of the force of heart contraction by chemical signal (4); positive regulation of heart rate (32); positive regulation of cardiac muscle contraction (10)
Aspect: biological process
Evidence codes: IEA electronic annotation; IMP mutant phenotype; ISO sequence orthology; ISS sequence or structural similarity

Genes annotated directly (8):
- Adrb1 (adrenoceptor beta 1): involved in, IEA
- Apela (apelin receptor early endogenous ligand): involved in, IMP PMID:26611206
- Apln (apelin): involved in, IMP PMID:26611206
- Atp1a1 (ATPase Na+/K+ transporting subunit alpha 1): acts upstream of or within, ISO
- Gsk3a (glycogen synthase kinase 3 alpha): involved in, ISO
- Hrc (histidine rich calcium binding protein): involved in, ISO
- Nkx2-5 (NK2 homeobox 5): involved in, ISO
- Tgfb2 (transforming growth factor, beta 2): involved in, ISS; ISO

Further genes annotated to more specific terms (38):
- Adrb2 (adrenoceptor beta 2)
- Kcnq1 (potassium voltage-gated channel subfamily Q member 1)
- Ryr2 (ryanodine receptor 2)
- Rgs4 (regulator of G-protein signaling 4)
- Gch1 (GTP cyclohydrolase 1)
- Hey2 (hes-related family bHLH transcription factor with YRPW motif 2)
- Scn3b (sodium voltage-gated channel beta subunit 3)
- Chga (chromogranin A)
- Avpr1a (arginine vasopressin receptor 1A)
- Adra1a (adrenoceptor alpha 1A)
- Ptpn1 (protein tyrosine phosphatase, non-receptor type 1)
- Ccn2 (cellular communication network factor 2)
- Ace2 (angiotensin converting enzyme 2)
- Ada (adenosine deaminase)
- Rrad (RRAD, Ras related glycolysis inhibitor and calcium channel regulator)
- Pde4d (phosphodiesterase 4D)
- Sirt1 (sirtuin 1)
- Tpm1 (tropomyosin 1)
- Slc1a1 (solute carrier family 1 member 1)
- Edn2 (endothelin 2)
- Edn1 (endothelin 1)
- Edn3 (endothelin 3)
- Nppa (natriuretic peptide A)
- Atp5pf (ATP synthase peripheral stalk subunit F6)
- Smtn (smoothelin)
- Tacr3 (tachykinin receptor 3)
- Hsp90aa1 (heat shock protein 90 alpha family class A member 1)
- Uts2 (urotensin 2)
- Adra1b (adrenoceptor alpha 1B)
- Ucn (urocortin)
- Nmu (neuromedin U)
- Scn5a (sodium voltage-gated channel alpha subunit 5)
- Rgs2 (regulator of G-protein signaling 2)
- Adm2 (adrenomedullin 2)
- Adm (adrenomedullin)
- Crhr2 (corticotropin releasing hormone receptor 2)
- Trpm4 (transient receptor potential cation channel, subfamily M, member 4)
- Chrna7 (cholinergic receptor nicotinic alpha 7 subunit)
